# infundibulum

Organism: Homo sapiens
Source: Harmonizome dataset TISSUES Text-mining Tissue Protein Expression Evidence Scores
Set type: tissue
Association: protein-tissue associations from automated text-mining of biomedical literature
Measurement: association by text-mining

The hollow conical process of gray matter by which the pituitary gland is continuous with the brain. (BRENDA Tissue and Enzyme Source Ontology, BTO_0000768)

Genes (260):
GNRH1, CRH, POMC, PRL, SST, AVP, TRH, TH, GHRH, NPY, GAL, NPS, DDC, NTS, KISS1R, PDYN, TAC1, VIP, FOS, CLEC2A, MARCHF7, OXT, LEP, NPPA, NPFFR1,
ADCYAP1, GALP, PRLH, IGF1, CCK, GAD2, SLC17A6, GNRHR, DBH, INS, AGRP, KISS1, IL1B, CARTPT, GNRH2, GFAP, TSHB, PNMT, CRHR1, LEPR, SLC16A2, DIO2, SPRR1B, UBL5, CORT,
TRHDE, GPR50, MXRA8, VGF, RCN1, GRP, PTH2R, PENK, SAXO4, ESR1, GAD1, GH1, SOX3, UTS2B, AQP9, OPRM1, LRIG1, GABBR1, KRT79, HCRT, PTH2, TCHHL1, TRPC7, CALCA, ILDR2,
NPFF, KRT15, THOP1, UCN, CHAT, DMXL2, PRPF18, GCG, GHRL, STK33, SPRR2D, SPRR3, TRIM37, LPP, AVPR1B, PREP, OVGP1, SERPINA6, SCG5, OXR1, NR3C1, GLUL, ILDR1, FLG, RAX,
SCN7A, SULT4A1, GNRHR2, DES, TECTA, KAZN, USP33, CIAO1, HDC, RBFOX3, RIMS3, NCAM1, SYT17, KRTDAP, ACE, QPCT, IL1A, SLC18A3, WSB1, NPBWR1, SYP, ACHE, CPE, FGF10, PRLR,
RNASEH2A, TCHH, LHX4, SCG2, HSD17B8, PPY, EDN3, IVL, VIM, GHSR, NPW, IGF1R, DAGLB, MANF, SLC3A2, GPHB5, PPP1R1B, KRT14, ALB, EYA3, NRCAM, TAC3, DECR1, HTN3, HSD11B2,
MPZ, CNR1, OPN5, CRHBP, KIFAP3, RAB3GAP1, TACR3, DBI, RSPO3, AR, MC4R, AHSA1, GRIK1, IL1RN, PYY, SCEL, MGP, NGF, SLC17A7, NES, CPA6, UTS2R, NGFR, EHMT1, TPH1,
DAGLA, IRF6, PRLHR, LGR6, SSTR4, TPD52L1, HESX1, KRT8, GUCY2C, INSL5, PCSK2, DBT, ATP7A, NPFFR2, OR3A1, NPR1, DEPTOR, IARS1, RICTOR, ARVCF, HLA-DOB, SHH, SLCO1C1, FXYD2, FABP7,
ENTPD2, SLC16A7, EPRS1, SNTA1, CLDN5, SLC16A4, KCNJ8, TAP1, SLC16A3, QPRT, SHANK2, TJP1, ADD2, STRA6, AKR1C3, PGRMC2, GCKR, SLC1A2, SLC23A1, NDUFB11, GCK, SELENOS, FTL, GLRX, FTH1,
SLC1A3, PIGF, TFRC, PLD1, CLDN1, DIO3, CLDN7, ENPP1, MGLL, SLC2A2, AQP8, CNTF, DYSF, TXNIP, RARRES2, MIF, ARF6, FXYD1, GJA1, WDFY2, CREB1, TF, DNAH8, CLDN3, SOD3,
SOX2, GRIA1, UTRN, CTNND1, GPHA2, LAMA2, FGF2, LUZP6, OPRK1, NPB
